compound 41 [PMID: 31855425]
Homo sapiens, Probes & Drugs

Targets (6):
- PIK3C3 (phosphatidylinositol 3-kinase catalytic subunit type 3): inhibitor; biochemical pActivity 7.2
- PIK3CA (phosphatidylinositol-4,5-bisphosphate 3-kinase catalytic subunit alpha): inhibitor; biochemical pActivity 5.8
- PIK3CB (phosphatidylinositol-4,5-bisphosphate 3-kinase catalytic subunit beta): inhibitor; biochemical pActivity 5.7
- PIK3CD (phosphatidylinositol-4,5-bisphosphate 3-kinase catalytic subunit delta): inhibitor; biochemical pActivity 8.95
- PIK3CG (phosphatidylinositol-4,5-bisphosphate 3-kinase catalytic subunit gamma): inhibitor; biochemical pActivity 6.5; cellular pActivity 6.5
- PIK3R1 (phosphoinositide-3-kinase regulatory subunit 1): cellular pActivity 8.2
